SRI
Homo sapiens, miEAA, NPInter mature

microRNAs (39):
- hsa-miR-103a-2-5p
- hsa-miR-10a-3p
- hsa-miR-10b-3p
- hsa-miR-1208
- hsa-miR-142-3p
- hsa-miR-150-3p
- hsa-miR-186-3p
- hsa-miR-1911-3p
- hsa-miR-1972
- hsa-miR-28-3p
- hsa-miR-31-3p
- hsa-miR-361-3p
- hsa-miR-382-5p
- hsa-miR-4307
- hsa-miR-4328
- hsa-miR-452-3p
- hsa-miR-493-3p
- hsa-miR-494-3p
- hsa-miR-513a-3p
- hsa-miR-520f-3p
- hsa-miR-545-3p
- hsa-miR-548a-5p
- hsa-miR-548b-3p
- hsa-miR-548c-3p
- hsa-miR-548d-3p
- hsa-miR-548h-5p
- hsa-miR-548i
- hsa-miR-548j-5p
- hsa-miR-548k
- hsa-miR-548l
- hsa-miR-548w
- hsa-miR-556-3p
- hsa-miR-559
- hsa-miR-578
- hsa-miR-583
- hsa-miR-603
- hsa-miR-606
- hsa-miR-643
- hsa-miR-656-3p
